# autophagosome assembly

Organism: Rattus norvegicus
Source: Gene Ontology annotations
Aspect: biological process
Evidence codes: IBA biological aspect of ancestor; IDA direct assay; IEA electronic annotation; IMP mutant phenotype; ISO sequence orthology; ISS sequence or structural similarity

The formation of a double membrane-bounded structure, the autophagosome, that occurs when a specialized membrane sac, called the isolation membrane, starts to enclose a portion of the cytoplasm.

Genes annotated directly (18):
- Ap4m1 (adaptor related protein complex 4 subunit mu 1): involved in, ISS; IEA; ISO
- Atg12 (autophagy related 12): involved in, IEA; IBA; ISO
- Atg13 (autophagy related 13): acts upstream of or within, ISO | involved in, IEA; ISO
- Atg16l1 (autophagy related 16-like 1): involved in, IEA; IBA; ISO
- Atg3 (autophagy related 3): acts upstream of or within, ISO | involved in, ISS; IBA; ISO
- Atg5 (autophagy related 5): acts upstream of or within, ISO | involved in, IMP PMID:16420522; IBA; IEA; ISO
- Atg7 (autophagy related 7): acts upstream of or within, ISO | involved in, IBA; ISO
- Atg9a (autophagy related 9A): acts upstream of or within, ISO | involved in, ISS; ISO
- Becn1 (beclin 1): involved in, IMP PMID:16420522; ISS; IBA; IEA; 1 more
- Map1lc3a (microtubule-associated protein 1 light chain 3 alpha): involved in, IDA PMID:11060023; IBA; IEA; ISO
- Pik3c3 (phosphatidylinositol 3-kinase, catalytic subunit type 3): acts upstream of or within, ISO | involved in, IMP PMID:12453151; IBA; IEA; ISO
- Rb1cc1 (RB1-inducible coiled-coil 1): involved in, IEA; IBA; ISO
- Sting1 (stimulator of interferon response cGAMP interactor 1): involved in, ISS; IBA; IEA; ISO
- Synpo2 (synaptopodin 2): involved in, IMP PMID:23434281
- Tmem41b (transmembrane protein 41B): involved in, ISS; IBA; IEA; ISO
- Wdr45 (WD repeat domain 45): involved in, ISS; ISO
- Wipi1 (WD repeat domain, phosphoinositide interacting 1): involved in, IEA; ISO
- Wipi2 (WD repeat domain, phosphoinositide interacting 2): involved in, ISS; IEA; ISO

Genes annotated directly: involved in, IBA; IEA; ISO (6):
- Ambra1 (autophagy and beclin 1 regulator 1)
- Rufy4 (RUN and FYVE domain containing 4)
- Elapor1 (endosome-lysosome associated apoptosis and autophagy regulator 1)
- Rab33b (RAB33B, member RAS oncogene family)
- Rab23 (RAB23, member RAS oncogene family)
- Atg14 (autophagy related 14)

Genes annotated directly: involved in, IBA (20):
Tp53inp1, Ifgga4l, Atg2b, Gabarap, Ulk2, Gabarapl1, LOC134483037, Becn2, Ubqln2, Rab1b, LOC134484162, Rab19, Rab43, Igtp, Ulk3, RGD1559575, Rab33a, Ifgga2l1, Tcirg1, Ifi47

Genes annotated directly: involved in, ISO (8):
Atg16l2 Atg4c Atg10 Traf6 Atg4a Trim32 Wdr45b Rab7a

Genes annotated directly: involved in, IBA; ISO (11):
Atg2a, Irgm, Atg4d, Stx12, Ulk1, Emc6, Atg101, Map1lc3b, Atg4b, Ubqln1, Gabarapl2

Genes annotated directly: acts upstream of or within, ISO (6):
Ap5z1, Atg9b, Ctsd, Epm2a, Pacs2, Psen1

Genes annotated directly: involved in, ISS; IBA; ISO (4):
- Atp2a2 (ATPase sarcoplasmic/endoplasmic reticulum Ca2+ transporting 2)
- Rab1a (RAB1A, member RAS oncogene family)
- Tp53inp2 (tumor protein p53 inducible nuclear protein 2)
- Vmp1 (vacuole membrane protein 1)

Shown not to apply (1):
- Atg16l2 : involved in, ISO

Further genes annotated to more specific terms (12):
- Arfip2 (ARF interacting protein 2)
- Bnip3 (BCL2 interacting protein 3)
- Irgq (immunity-related GTPase Q)
- Lrba (LPS responsive beige-like anchor protein)
- Mfn2 (mitofusin 2)
- Retreg1 (reticulophagy regulator 1)
- Retreg2 (reticulophagy regulator family member 2)
- Retreg3 (reticulophagy regulator family member 3)
- Smurf1 (SMAD specific E3 ubiquitin protein ligase 1)
- Stbd1 (starch binding domain 1)
- Stx17 (syntaxin 17)
- Tom1 (target of myb1 membrane trafficking protein)

Identifier: GO:0000045
Synonyms: autophagic vacuole assembly; autophagosome biosynthesis; autophagosome formation
Parent terms: is a organelle assembly; is a autophagosome organization
Child terms with annotated genes: protein localization to phagophore assembly site (16); engulfment of target by autophagosome (1); substrate localization to autophagosome (8)
